# leukemoid reaction

Organism: Homo sapiens
Source: Harmonizome dataset DISEASES Text-mining Gene-Disease Association Evidence Scores
Set type: disease
Association: gene-disease associations from automated text-mining of biomedical literature
Measurement: association by text-mining

Genes (72):
GATA1 STIL ALPG ALPP ALPL ITGB3 PSTPIP2 CD33 NANS CD7 CRADD HEXIM1 CDKN2C PRAME GET1 ALAS2 JAK3 CSF2 PACRG CD34 DLEC1 CCNT1 SULT2B1 ITGA2B GP1BA
OPRK1 DYRK1A MPL SUMO3 SUMO2 THPO SPN SMC3 CD38 PAF1 SCARB2 NCAM1 PGK1 CD36 TCN1 NFAT5 SCARB1 TRIM37 MPO HBG2 YARS1 CDK9 ALAS1 CSF2RA UROS
RDH11 FANCL RUNX1 CD22 GYPC JAK2 NUP98 IL6 FLCN CSF3R GATA2 EXT1 HOXD9 NFATC1 HOXA9 IL7 FLT3 BCR SH2D1A APPL1 FGF7 ETV6
